Relations of Homo sapiens DNAAF11 in MSigDB transcription factor motif sets, through Pathway Commons

DNAAF11 has its expression controlled by RFX1.